# hereditary spastic paraplegia 56

Organism: Drosophila melanogaster
Source: Alliance of Genome Resources disease annotations
Evidence codes: IEA electronic annotation

A hereditary spastic paraplegia that has material basis in mutation in the CYP2U1 gene on chromosome 4q25.

Associated genes (1):
- Cyp18a1 (Cytochrome P450 18a1): implicated via orthology, IEA based on CYP2U1 (Hsa)

Identifier: DOID:0110808
Synonyms: autosomal recessive spastic paraplegia 56; autosomal recessive spastic paraplegia-56 with or without pseudoxanthoma elasticum; autosomal recessive spastic paraplegia type 56; CYP2U1-RELATED CONDITION; SPG56
Parent terms: is a autosomal recessive disease; is a hereditary spastic paraplegia
